Organism: Homo sapiens
Source: miEAA, NPInter mature

microRNAs (69):
- hsa-miR-587
- hsa-miR-495-3p
- hsa-miR-1275
- hsa-miR-320b
- hsa-miR-520a-3p
- hsa-miR-345-5p
- hsa-miR-548x-3p
- hsa-miR-155-3p
- hsa-miR-3151-5p
- hsa-miR-330-3p
- hsa-miR-802
- hsa-miR-491-3p
- hsa-miR-1229-3p
- hsa-miR-138-2-3p
- hsa-miR-214-3p
- hsa-miR-2110
- hsa-miR-3148
- hsa-miR-340-3p
- hsa-miR-320d
- hsa-miR-320c
- hsa-miR-134-5p
- hsa-miR-517-5p
- hsa-miR-4271
- hsa-miR-570-3p
- hsa-miR-3118
- hsa-miR-543
- hsa-miR-483-3p
- hsa-miR-3065-3p
- hsa-miR-4293
- hsa-miR-548n
- hsa-miR-525-3p
- hsa-miR-943
- hsa-miR-92a-2-5p
- hsa-miR-1303
- hsa-miR-493-3p
- hsa-miR-581
- hsa-miR-3180-3p
- hsa-miR-548o-3p
- hsa-miR-320a-3p
- hsa-miR-6884-5p
- hsa-miR-194-3p
- hsa-miR-3153
- hsa-miR-758-3p
- hsa-miR-99a-3p
- hsa-miR-4279
- hsa-miR-548d-3p
- hsa-miR-485-3p
- hsa-miR-578
- hsa-miR-3143
- hsa-miR-138-1-3p
- hsa-miR-9-3p
- hsa-miR-142-3p
- hsa-miR-99b-3p
- hsa-miR-1323
- hsa-miR-718
- hsa-miR-376a-5p
- hsa-miR-505-3p
- hsa-miR-596
- hsa-miR-7-2-3p
- hsa-miR-548p
- hsa-miR-7-1-3p
- hsa-miR-637
- hsa-miR-146a-3p
- hsa-miR-934
- hsa-miR-625-3p
- hsa-miR-1299
- hsa-miR-3121-3p
- hsa-miR-1231
- hsa-miR-545-3p

microRNA set: UPF2
